# MEWO_SKIN

Organism: Homo sapiens
Source: Harmonizome dataset CCLE Cell Line Proteomics
Set type: cell line
Association: gene-cell line associations by differential expression of genes across cell lines
Measurement: protein expression by mass spectrometry

Cutaneous Melanoma cell line (Cancer Cell Line Encyclopedia)

Genes (317):
ATF7, MED4, NBL1, ALKBH4, CENPQ, TINAGL1, JPH1, BASP1, GRK2, ZDHHC18, KLHL12, ASPM, SLC25A10, LRRC45, CCDC9, GPR107, NEXN, LRRC8C, ARL15, ARID4A, LRCH2, DEPDC1B, CHUK, ESRP1, DVL3,
THY1, PLCB1, PIGH, SHB, MRPS12, CEBPA, RIPK4, FKBP3, OSBPL9, ATXN1L, NR2F6, STK4, DENND2B, HEATR1, MED31, KAT14, SPRY1, AIF1, HMGXB3, KDM5C, CEP295, EFEMP1, ARID1A, MLF2, DNAJC17,
VWA8, WBP11, SNX15, DDX3X, CDK10, DKK1, ATG13, MTMR6, ACSM3, AFDN, CETN3, ELMO3, MOB2, MKNK1, GSPT1, PSAT1, LAMB3, CDC42BPG, KRT4, ABCC5, ATP6V1E1, CDK5RAP3, CST3, TSPAN9, IFIT2,
DTX2, MEF2D, NID1, SDC1, GEN1, ERN1, MAGI1, UCHL1, ANO1, LSM3, GSS, MRPL38, WDR26, LGALS1, CCZ1, TBP, TMEM219, HIBADH, SLX9, MINDY3, SLX4, ANKMY2, ARFGEF3, FZD6, INO80,
MED6, CCDC61, OSBPL5, PAWR, PODXL, PNN, IQSEC2, MBOAT1, ARHGAP17, MAGT1, DHRSX, FBLN1, PLIN3, HARS2, LENG9, S100A16, CNP, CTNNA1, ESD, LMAN2L, DNAJC8, SEC24B, XPNPEP3, TAP2, DNAJC14,
SERBP1, TYSND1, MT2A, PNMA5, FAM111B, SNX17, CRTC1, AP5M1, PSMB9, SCN11A, IFI35, NACC2, CHRAC1, NEDD4, EEF1D, WASHC2C, USP28, GLIPR2, TOR1AIP1, MEN1, PLTP, GBP1, CORO2A, SF3B3, MAPRE1,
ALKBH1, GPRIN3, MGAT1, COASY, LAMTOR3, PCDHGB2, NRDE2, HDHD5, TFDP1, GATB, CSDE1, COA5, SWAP70, NBR1, AKAP9, LAMA2, TUFT1, PCOLCE, NDUFS1, PSMG1, COG4, BACH1, SLC30A7, TRMT10C, ATG4A,
PDRG1, ELP2, GYS1, RXRG, MTA1, KANSL2, ARHGAP39, RO60, CNOT8, COPS4, CAMK1, SGPL1, NTAQ1, DLG5, CNNM4, CD59, SH3BP5L, DDX39A, SCD, DSC2, RPLP0, ORC1, MCM7, OGT, GTPBP4,
DDX41, SCRN3, ANKRD22, GNL3, DUS2, KITLG, RBM26, TBL1X, ZNF496, GLRX3, FUS, MROH1, TAF12, TSC22D2, DIAPH1, OIP5, SEPTIN2, CERS4, EIF3E, DTYMK, ZMYND11, CDKN2A, LEF1, SLC30A1, TMPO,
UBE2J2, MOSPD1, GAMT, ABCD4, THOC5, UQCC4, CTNND1, HABP2, TBC1D2, PTPN2, KLHL7, TUSC2, RPN2, RGL2, GORASP2, CHD3, GNPDA2, RAB1B, RPL26, MARK2, RCE1, LAMTOR1, FADS3, CD46, MORF4L2,
MANF, RSF1, MCM8, RND3, CCDC174, FAM50B, BAG1, IRF2BP2, ILF3, RALGAPB, SAMHD1, TRPC1, OTUD4, IQSEC1, CCND1, EPRS1, SNX29, BAZ1B, SLC2A3, BTN3A2, EPPK1, EIF2S1, TYK2, USP38, WASHC3,
TGIF1, ABRAXAS1, AURKAIP1, NFU1, HLA-A, RABGAP1, MAP1B, HSPD1, DCAKD, LPIN2, ACOT8, DYNLL1, ASAP2, SF3B1, MPZL1, RBM39, CCNH, ZC3H13, ATP1A1, HINT1, NCLN, ATG9A, CEP68, NCK2, LPP,
KAT6B, PEX5, KRT16, POLG, OPA1, KLF10, GMNN, NSUN4, MAPK8, STX5, CDC42, CHLSN, DENND4A, TSC22D1, CXADR, PAFAH1B1, USP13

Link: https://depmap.org/portal/cell_line/MEWO_SKIN
